Organism: Homo sapiens
Source: Enrichr library PheWeb 2019
Set type: genes mapped to variants associated with a trait
Resource: http://pheweb.sph.umich.edu/

Genes (20):
- AOC3 (amine oxidase copper containing 3)
- ZDHHC22 (zDHHC palmitoyltransferase 22)
- SLC68A1 (solute carrier family 68 member 1)
- NPVF (neuropeptide VF precursor)
- CCDC57 (coiled-coil domain containing 57)
- DNAH5 (dynein axonemal heavy chain 5)
- SH3BP2 (SH3 domain binding protein 2)
- DAAM1 (dishevelled associated activator of morphogenesis 1)
- FUT3 (fucosyltransferase 3 (Lewis blood group))
- NGF (nerve growth factor)
- SYT6 (synaptotagmin 6)
- PRR20A (proline rich 20A)
- RP11-463C8.4
- PDE3B (phosphodiesterase 3B)
- NCKAP1 (NCK associated protein 1)
- ZG16B (zymogen granule protein 16B)
- TMEM63C (transmembrane protein 63C)
- RP11-147C23.1
- HTT (huntingtin)
- EZH1 (enhancer of zeste 1 polycomb repressive complex 2 subunit)

Gene set: Acute vascular insufficiency of intestine
